Organism: Homo sapiens
Source: Harmonizome dataset ESCAPE Omics Signatures of Genes and Proteins for Stem Cells
Set type: PubMedID
Association: gene-PubMedID associations by PubMedID of publication reporting gene signature
Measurement: association by data aggregation

Genes (2168):
IGFBP7, ANKS1A, PLA2G4A, RB1, GLRB, RCBTB2, BICRA, MAP4K1, BTRC, ILK, LRIG2, ADGRV1, FUT4, PTPRB, COL27A1, RASL10A, CITED2, CNBD2, GPR155, NDN, AOX1, PLD1, GNB4, HSPA12A, PREX1,
GPX8, EMILIN2, KCNJ14, ARHGAP39, GDF5, PRR5L, PDILT, SERPINA3, PXK, KIF1A, MTMR10, EPB41L4B, NR4A3, GRID1, PAPSS1, HAS2-AS1, PKNOX2, RXRA, PPP1R3B, FNDC5, RAB7B, NKX2-4, PRKD1, GNA14, CIB2,
FRMD6, RHBDL1, OTUD7B, FBXO27, SLC12A2, DDAH2, COMT, FBXL8, MARCKSL1, PLXNB1, CST9, LOC728392, AKR1A1, PTGS2, HIPK3, AGPAT4, KLHL5, CLDN3, CEP170B, CFAP100, BRWD1, ITGA7, MACIR, NXN, GPR156,
LATS2, NFE2L3, PM20D1, PPM1E, FGD4, MIDN, CA6, LMO1, ARSB, KRT27, RASSF2, FRAT1, SERF1A, FABP4, PCBD1, ABCG5, PCMTD2, BACE2, CYTL1, ELAPOR2, TAFA3, MATN2, CD47, HIP1R, P3H1,
COL4A6, PLPP5, EEIG1, GRB10, ABCA5, MYBPHL, FBXL17, CACNA2D3, CLDN1, HNRNPA0, EXTL3, LY6G6D, CNKSR2, PLEKHS1, SGPP1, FAM117B, MACROH2A2, AMIGO1, FAM20B, PITX1, NGB, PLCE1, ID4, MYO1C, HS3ST3A1,
MECP2, ADAM8, AKAP5, PPP1R14C, KLHDC2, LHX5, PAQR4, CHGB, KIF1B, RNF122, MYH9, RNF222, NDST1, CIZ1, GRIN3A, HDAC6, MGP, ISL2, ORAI1, ABHD15, OLIG1, C11orf52, EHD1, ACTG2, ALDH3B1,
OPN3, LRRFIP1, NLRP5, SERPINE2, S100A13, NR2F1, PHYH, IRX2, MIP, GPAT3, ARHGEF17, RGS10, MYBPC3, ARMC9, ARMCX2, CAPG, LRRN4CL, GDPD5, ABLIM2, SERTAD2, DIP2A, SIX5, ADCY9, AKAP6, FLNC,
REEP1, DUOX1, MEIS3, HOXA1, PPP3CC, PEX5L, PTPN13, CITED1, LHFPL1, LAMP2, LRRC8D, HS3ST3B1, SEMA4F, SAT2, LITAF, RBMS1, LPAR4, DOCK8, MAN1A2, PCDH1, LBP, CD300LF, FZD1, LOC81691, ACTA2,
CNRIP1, MFSD2B, MAN1C1, PTPDC1, ATXN7, CFLAR, KLHDC1, HEXIM1, RAPGEFL1, CCN1, RENBP, ENPP1, PAX3, ARL2BP, MME, FBXL7, CLEC10A, NEO1, NPAS4, LPIN2, AGBL3, CSRP3, B4GALT1, KCTD11, DDR1,
RNF169, NFXL1, AGRP, KRT15, COTL1, LRRC4, HNMT, CD83, INSYN2A, BTG1, HPX, FOXC2, NDEL1, OR1M1, PTCHD1, ARAP3, ARHGEF6, GADD45A, COL20A1, CD14, OPHN1, SELENOM, GNG13, HIPK2, KCNMB4,
MAN2A2, CHD3, CITED4, KLHDC7A, GFRA3, MCOLN2, PLPP6, PHLDB1, PPP1R18, PRKAR2B, GSX2, ENTPD3, BAMBI, PHKA2, CPEB4, SESN3, QSOX1, PHLDA1, NOD1, SETD7, CCER1, DISP1, RELT, SEMA6B, CD163L1,
COL11A1, GSN, VPS26C, CRIP3, BAALC, DLX5, DNHD1, SERP2, RNF43, FABP3, COL9A1, PRSS23, NEBL, PACRG, LIMCH1, DHH, GARRE1, RCOR1, ANTXR2, NKX2-2, PROK1, MAPRE3, ABTB2, MAML2, AGTR1,
MPZL2, PLEKHG2, MIA3, PKD2L1, CDH19, FAM181B, MAP3K11, FRS2, CLDN10, NOD2, GJB1, HELZ, PIK3R1, PDGFRL, ID1, ITIH3, HID1, SAMD5, LIMA1, SACK1F, DAPK2, PAMR1, PIK3C2A, C1QTNF4, GADD45B,
CYTH1, PLEC, CDC42EP1, AMDHD2, GREB1, GULP1, HEATR6, PNCK, KCNQ1, NLRX1, HIC1, HSPB8, S100B, SFI1, FXYD7, NLGN2, LTBR, FBXO44, CMTM3, HEY1, KIAA0232, CNTN1, NEDD1, MGLL, MYO1H,
VPS35L, RUSC1, OAT, IL17RA, CHSY3, NCK2, HORMAD2, ADD3, NECTIN3, NKAIN1, CIC, RGS3, BTD, FHIP2B, B4GALT4, CMIP, RALGDS, GAL3ST1, FOXJ1, CAMK2N1, SCARA3, DUSP5, LHX1, C11orf87, ASB9,
COL4A5, AKAP13, DAG1, CYTH3, CDHR5, PADI2, CDC14A, DKK3, TAMALIN, HOXA3, RNASE2, MAST2, RCAN1, LMAN1L, PLEKHG3, KCNK6, RNF32, ASPH, CAV2, HEBP2, KIAA1755, DEPDC1B, SFMBT1, ADAMTS1, ATAT1,
CLDN11, SEMA3F, LRRC8C, PHLPP1, PDE4DIP, ALPG, SLC60A2, KRT6A, LTA, EVI5, EDEM1, NEK6, S100A10, SH3BP1, P2RX7, RBM20, HIVEP3, HYI, SGMS1, MPDZ, MAGEF1, SLC10A4, RAB8B, NKX3-1, DHRS2,
CADM4, ERBIN, GSDMD, OR8D1, SASH1, GMDS, SHANK2, LGI3, CPNE2, CNN3, GPRC5B, KLHL2, SH3BGRL2, ADRB1, DCTN2, SELENOK, CDA, DLK2, CTSK, APOBEC2, IRX3, PTPRU, AMOT, ARF4, PRKCQ,
ARHGEF10L, KLK3, ADAM15, ASAH1, COL5A2, CHRNA4, KALRN, MVB12B, PCGF5, PTH1R, NSG1, RAB3IL1, MGRN1, EPB41, NALCN, MPP4, RGMB, CHPT1, GIT1, IZUMO4, BAZ1A, COPS3, NRTN, ONECUT2, KCNAB2,
CCDC184, H6PD, GALNT14, CEACAM1, NFKBIZ, KCTD17, AKT3, CSNK1D, IGSF3, NOTCH1, CCNG2, SERTAD4, CTDSPL, COL9A2, PLA2G7, PCDHAC2, MEG3, CLDN23, CRHR2, PLP1, KCNA6, DACT1, RHOJ, GJB4, AMOTL2,
PXN, MEF2C, ADCY5, SIRPA, CLCN5, ACOT1, PGPEP1, ADCY2, GML, PJA2, PAQR6, ADAMTS12, GZMM, CXCL10, BASP1, GAS7, BCAN, PPP1R12B, LDLRAP1, CERS2, RALB, AHRR, ABCD1, PLEKHM2, CLTB,
GFPT1, SCCPDH, LCOR, COL5A1, CAP1, PROX2, RAB32, SCRG1, CSTB, CCNI, HES1, AKT1, ANO1, HDAC7, HGD, CRYGC, BMPR2, ESX1, EMILIN1, AMIGO3, BARX1, SCG5, C15orf62, ARID3A, CRYAB,
DMRTB1, ELMO1, CAPNS1, DNAH9, GLRA1, TCIM, HYOU1, GPR153, POPDC1, PTPN9, PRMT2, SHTN1, GJA4, PEA15, PLXND1, EFNA1, FABP7, KIF21A, ADGRG2, RASA3, METRNL, PTPRT, NUPR2, RNF181, CAND2,
DCBLD2, DNAJA4, PMEPA1, CASKIN2, FOXF2, MAP2, KEAP1, ABAT, PTPRJ, CDH6, DLX2, MMP17, MATN3, PHC2, ETS1, MEGF10, S100A16, LIMK2, CNPPD1, ARHGEF40, ADGRA2, MX2, CSK, RILPL2, PPP1R26,
HSD11B1, RASSF10, CHMP2B, PCDH18, KRT23, RNF215, EGLN1, PRR18, BCAS3, EEIG2, C1orf21, CTC1, TLNRD1, COL7A1, BNC1, PPFIBP2, PACSIN2, KIAA2013, GRAMD1A, HLX, CEBPD, MYOCD, DMRTA2, KIDINS220, ATG4C,
CNN1, GRAMD4, GRIA3, PPP1R42, PGCKA1, IFFO1, CDH10, KCNC1, FARP1, PRRX2, PINK1, PTPN21, FOSL2, KLHL42, FRMD8, CAMK2B, CCDC154, KIAA0040, BCL2, FURIN, MYO7A, RIC3, MPZL1, LXN, LCAT,
BAG2, CDKN1A, LRRN1, P3H4, IFNAR2, CBX8, PCYOX1, LIPG, GNAS, NLRP4, FAM219A, DLX1, SLC12A4, JAM3, RAI1, SEC22C, PREB, NHLRC2, GPC6, OR5M8, ALDH1A3, CLCN4, MYO1E, LRP12, FBXW8,
CTIF, SIPA1L2, JPH2, SCD5, DACT2, RNF103, PLSCR2, MOBP, PPP3R2, PACSIN3, BTBD8, NKD1, ASAH2, MARCKS, ME1, NOTCH3, KCTD15, C2CD2L, DUSP23, LGALS7, HR, CCND2, GCNT3, RGP1, RAB11FIP5,
HOGA1, TLCD3A, MFSD11, MICALL1, DOCK7, SEMA4G, FZD2, KCNC4, APBB1, POLN, CELF2, ABR, APIP, JRKL, JAKMIP2, GAL3ST4, PYROXD2, HMGB3, DUSP26, GCLM, GYG1, P4HA3, MFNG, LGI4, PLPP2,
PDLIM4, RCN3, LONRF2, HMGCR, B4GALT2, METRN, EPHB6, ADAM10, ARRB1, PLAU, DUSP6, PDGFRA, MERTK, FXYD1, PTBP3, HLA-A, FMN2, CTDSP1, DMRTA1, ITGAV, RASGRF2, SPMIP7, INPP4A, DENND5A, FZD7,
NEK9, HAPLN3, MOGAT1, CUX2, CRYGN, FAM229A, DNAH1, RNF144B, OR10H3, PLEKHH3, MRC2, PTPN6, FCMR, KDM6B, RECK, DRP2, GBP6, ARPC1B, RASSF4, FOXN2, CHST15, PARP3, IQGAP2, PCNX1, PTPRZ1,
PTPN14, SCX, ACTA1, POU6F1, PRKCB, AACS, FLT1, BCL2L14, ARHGEF19, CHIT1, GPRC5A, PCDHGC4, SCAP, MASP1, BEND7, C3orf62, ATP1A1, CPZ, GSK3B, CNTLN, SERTM1, CX3CL1, PHLDA3, LRP4, DENND6A,
KAZN, ID3, HIP1, ANKS6, IGF2BP2, LOXL3, RTKN, ADAMTS7, OSBPL7, LCLAT1, GPRC5C, DAAM2, EFCAB9, MEIOC, ABHD3, RTL8B, PHACTR1, MAP1LC3B, ACOT2, PDCD6IP, ARMCX4, HEXA, JAZF1, AGGF1, PRDM8,
MEGF8, NOCT, IGFBP5, FN1, C1QTNF9, NRK, REEP5, FAM13C, NF1, GP5, LRRK1, SCHIP1, OR4D5, ACKR4, CADM1, ALDH1L2, GLIS1, HACL1, PRKCE, GUCY1A1, CHST11, HAP1, SFXN5, ANKRD44, MCAM,
ASPG, FAM114A1, LMX1A, PAIP1, FLOT1, NRP2, FGFRL1, PRRG3, PITPNM1, OGT, MOB3C, APP, PLEKHH1, PLIN3, KCNIP3, ALPK1, BRDT, IRS2, LPAR6, PXDN, ARHGAP28, PCBP4, GRK3, COL11A2, HAND2,
ARHGEF26, MGAT3, ANK1, FAS, CDK14, NXPE3, ELMOD2, KLK6, ABHD14B, PBX2, MMD, PDLIM2, SAMD14, HECTD1, AKAP3, FGA, OR13G1, SHE, MLLT3, EML6, PPFIBP1, CDK18, ALDOC, CA13, ABCD2,
C5orf46, EPHB4, CDH2, SACS, ENDOD1, MTARC1, INAFM1, ACVRL1, FOS, P2RX4, MIMS2, LRP6, PNPLA5, MRPS6, CUL4A, KLHL40, POFUT4, PXDC1, SERPINE3, S100A11, PDLIM3, ENHO, JUN, MDGA1, PTGDS,
LYSMD4, DLX4, RMDN1, MXRA7, AUP1, BDH2, OLFM1, BAIAP2L1, GNG11, JDP2, LTBP1, AMOTL1, ANXA9, APBB1IP, KLF14, GPR137B, SLC49A3, MGAT4B, PHETA2, EFHC1, GNAO1, PTGIR, ESRRG, DRAM1, NUP88,
GFRA1, CLASP1, CD302, SLC12A6, FYN, JHY, CLMP, NIM1K, MATN4, CACNA1A, PHF21B, GLT8D1, CELA1, CALCRL, GAREM1, RHOB, MICU1, FAT3, SC5D, PAPSS2, PRXL2A, PARP4, ACVR1B, PRR15, RAB37,
ITGB8, DNAJC22, LRRC4B, ROPN1L, HMG20A, OTOR, CELF6, SEMA3B, PYGL, HOXD1, ABCB1, COL9A3, BMP8A, GAS2L3, CAMK2N2, RND2, GNG8, GATA2, HTRA4, COASY, DNAJC3, KCNS1, ADRA2B, DOCK9, ACBD3,
FICD, GJB2, GPX3, SCMH1, PPP1R16B, RAB3B, SFT2D2, NDP, ARFGEF1, EPHX4, KATNAL2, CORO2B, FBXL20, SERPINH1, CYP26A1, NRP1, BTBD3, RASSF1, CLSTN1, COMMD3, PDE10A, RNF217, ANKH, DDAH1, LIMS2,
BCL7C, RHOC, ATP2B2, GPT2, FLVCR2, FAM53B, SH2D4A, SIAH2, CRACDL, COL4A1, GRK4, RDH5, NRM, RGN, NR1H3, LMBRD1, GALNT16, PIP5K1A, HMGN3, CLIP3, FLNB, FBXO10, PROS1, CREBL2, COL16A1,
PIGN, MRGPRE, AEBP1, FAM221B, RHBDF1, LINGO1, ATP6V0A1, MANSC4, IKBIP, PELI1, SCEL, CCDC134, PRNP, SH2D3C, NRBP2, RAPGEF4, PURG, RHBDL3, CRTC3, JAK2, NLRC3, CRYBB2, MUSTN1, AIG1, DCT,
KLHL32, CLIP2, ALDH5A1, MARVELD3, ENTPD7, FXYD6, HHIP, ITGA2B, ATXN7L1, KCTD10, MYD88, LY75, CD38, MAGED2, ATP2C2, ALX3, MICU2, ARSI, CPD, PTPRE, BLK, CIMAP1C, KIF26B, NT5M, DOCK4,
MRTFA, SAV1, HS2ST1, B3GNT1, ADAMTS18, SPMAP1, DYSF, KLF6, MINDY2, IFT43, POF1B, GDF10, CYGB, C1QL2, PALMD, PDZD7, MYL9, GRIK4, ANXA5, DNM1, MALL, AIRN, NBL1, P4HA2, NR2C1,
PLPP3, MBD2, B3GLCT, MEX3B, EVA1C, ACSS2, IRX4, FSD1L, NPAS1, MSANTD1, CAMK1, ARL8A, MYCBP2, PHLDA2, N4BP2L1, QPCT, EML3, RGS17, HAGHL, CNFN, FAM135B, CPLX3, FKBP14, MEF2D, DOCK1,
SGCB, ROR1, CRIM1, FAP, NID1, SIX2, RNF11, FBLN2, CBLB, NR4A1, REC8, LZTS2, OLFML2B, PRKCH, HMGA2, ARFGAP1, CPLX2, INSR, IKBKE, NFIL3, FBXO2, MAGEE1, DBI, S100A1, PLAAT1,
NT5DC3, BMP2K, DEXI, PADI4, PYGO1, PRSS12, ROBO1, LOX, CDK15, CCDC82, ID2, PXYLP1, PGBD5, KCNRG, PDLIM7, NFKBIA, KLHL29, MBNL2, GDPD2, CIMIP2B, PLSCR3, NREP, MEG8, EIF4G3, ATP7B,
FKBP15, KLHL35, RELB, ATXN1, AHNAK, RUNX1, ABLIM1, CHST10, SERP1, PCOLCE, DGKK, CCDC122, HKDC1, SEC22B, ADAMTS4, IRS1, NDFIP1, TMEM273, BICC1, CD300E, HMX2, EXTL1, HSF5, ADCY6, LMNA,
EPPK1, EPHB1, RELA, PLEKHA6, HFE, FECH, SERINC3, FBXO4, ARHGAP6, DRD4, IL17RE, GUCA2A, EYA4, DCTN1, FOXL2, CREB3L4, SCT, DPYSL4, MANSC1, NIPAL1, ITGA8, ELP4, N4BP2, KHDRBS3, A2M,
PPP2R2B, ARFGAP3, CTSL, PRKACB, MYBPC2, SHISA4, ATP6V1C2, ECI2, DMRT2, PLA2G12B, LBX2, SCUBE2, NEAT1, KCNA1, APH1B, CSPG5, MMP14, RHOBTB3, PDE9A, COL4A2, GPR173, ADAM9, F10, MID2, NCKAP1,
CHN2, IRAK4, OLFML3, SCUBE3, CTDSP2, KDR, NIBAN2, PABPN1L, MTMR4, PPIB, AGO4, ACVR1, SCNN1A, PROCR, AIF1L, FOXC1, FHL1, SHBG, BEND6, F2R, RTP4, CXCR4, PRKG1, CYP39A1, LRRC8A,
PHYHD1, ART5, PNRC1, PIGZ, IL1RAP, HSPB3, RFX5, ACLY, CBFA2T3, KIRREL1, GGT7, C3orf70, NDST2, SIPA1L1, CES5A, DLX3, CAP2, HDIP1, HOOK3, MFSD6, IL6R, DZIP1, CST3, CHST8, RTN4RL1,
FGFR3, MED12, PGLYRP2, MARK1, PPARG, PARP14, GPAM, SHISA2, GPSM2, PGRMC2, MAFF, ANXA3, ACOT6, TRMT9B, CXCL11, OPLAH, RETREG1, FAM163A, IRX5, MORC4, S1PR5, GALNT2, DOK5, CMTM5, NUAK2,
EBF2, PRICKLE3, RASSF3, MAF, PAK1IP1, CLCN2, MYO1D, BRD1, JAML, ADAMTS10, RUNX3, MTHFD1L, AGRN, MYO18A, DLL1, RASA2, GCHFR, NAGA, NPC1L1, ATOSB, HEYL, GFPT2, SFT2D3, CCDC149, ERMN,
NUAK1, MPZ, SHROOM3, AGBL2, GAS6, CPT2, LAMA4, OSBPL11, PPARD, DBNDD1, PROKR1, OSMR, FBN2, GPX2, GLB1L, SELENON, DSCAM, MDFI, POFUT3, RAB11FIP3, PPP1R3C, GABRA2, OAF, DBNDD2, ARSG,
HSPA5, MAST4, RCAN2, NFATC1, CGRRF1, BOC, CELSR1, HACD4, LY6G6F, HIVEP1, CAMSAP2, ATP13A2, CGAS, RASL10B, SH3GLB1, BMP7, MIOX, NEURL1, HSD17B3, ATP6V0A4, C2CD4D, MCOLN3, LAMC1, BAHD1, IRF2BP2,
KRT73, PIGH, GSTM5, NUDT7, RUNDC3A, FGL2, HTR1D, PPP1R36, MYO7B, KRT8, RNF144A, RAB6B, DNAJB3P, FZD3, ANO10, RAB9B, PCDHGA3, PBXIP1, MAP7D2, PTPRA, SGSH, CNOT6L, LRIG1, CALD1, PFN2,
KCNA5, ART4, FBXO32, ACAP2, ELOVL1, RGS7, ROR2, NHSL1, KLHL26, NACC2, PIGC, REP15, DISP2, AP3M2, ASB5, LYN, ITGA11, GREM2, GNG12, FABP1, PSD3, PMP22, RCBTB1, PCDHGC5, KCTD19,
CREG2, DOK1, NOL4L, SHF, GOLIM4, DAB2, DENND1A, RNF19A, ARSA, CLIC1, DZIP1L, BMI1, ICAM5, ACOX1, CMBL, BAG3, IL10RB, GUCD1, SGCG, PCARE, MBD5, FGL1, RIPOR1, DLG5, MST1R,
MAML3, MLKL, ACOT11, CCDC73, SCARA5, LETM2, EIF1B, DYNC1I1, SGSM1, KCTD1, FAM151B, RLBP1, ARHGAP21, BCL6, CNIH3, LMO2, PDCD4, GOLGA8A, MAGED1, CRISP1, LBH, HES5, ACTN1, LPAR3, MALAT1,
RHOQ, CD24, NPTX1, ARID1B, KLHL21, GKAP1, MPPED1, GLTP, SDC3, PLXNB3, COPZ2, ANTXR1, FHIP1A, DKK1, MAB21L1, ADCK2, LDHB, NFKB2, CCDC148, PPP1R3D, JPH3, MEIG1, PCDH12, PAK5, FGG,
ITPR2, ITPRIPL2, EYA2, HOXD9, RAB15, GNG10, SEMA6A, GAD1, DAPL1, ITPRIPL1, INPP4B, HEY2, CAMKK2, MYLIP, CCDC159, DSPP, NAP1L5, DCAF10, PDGFRB, MEX3C, PLB1, IGF2-AS, NRCAM, ASAP2, FGF22,
SETBP1, GARIN5A, PCDH7, NPPB, CHST5, SENP7, ADAM1A, NPDC1, HHIPL1, NPR2, HLA-DQB1, PLEKHB1, HAPLN1, TMT1B, CACFD1, STPG3, DLGAP2, PRICKLE2, LPP, CMTM7, LGMN, INF2, ACOT7, ARHGEF25, CRB2,
PCOLCE2, RORA, RTN1, KIF13A, GATA3, LOC102723903, INSL3, CTR9, FAM110D, ANKRD13B, APEH, RCN2, NUMBL, CSNK2A2, HSPA2, FKBP9, CDHR4, CCNY, ANKRD42, MOXD1, FADS1, FAM234A, BMAL2, GATA6, CHIC2,
MMP15, GPSM1, MAPKAPK2, GPR137C, PTPN20, PAIP2B, IGF2BP3, LIPA, HOXA4, FES, FKBP10, IER5, ROM1, CCDC80, DENND3, EHF, COL5A3, LUZP2, DSTYK, RFLNB, SHISA5, PHF19, FIGN, IGF1R, FNDC3B,
BMPR1A, PDRG1, KDM5C, C12orf60, ADORA1, MSRB3, FADS3, RNPEPL1, KRT18, AFAP1L2, FRK, GPX7, FOXG1, EFNA4, LGALS2, RASL11B, ELAVL1, VSIR, COL25A1, SH3TC2, AK5, BPNT2, CYS1, QKI, LRATD2,
ACAA1, PPP3CA, CPED1, RGMA, CNNM4, CAV1, KAZALD1, FAM171B, KIAA0319L, PDE1C, MYO6, IL34, NKD2, LMTK1, GPM6B, MISP, KIF5C, CD248, FHOD1, RIN3, ADSS1, MEST, SEC24B, ARHGEF10, MLYCD,
MFHAS1, CIMAP1B, KANK1, CHRDL2, BHMT2, CASKIN1, KCNH2, DIXDC1, NLGN3, PGM5, C5orf15, EYA1, PLD2, CHI3L1, PKMYT1, HOXC13, ASIC2, FBXL2, IL18, DTX4, ISL1, CHD7, HOXA5, CHRD, CCDC172,
FIBIN, NKX2-5, IRGM, ARHGEF12, OPRL1, ANXA4, NMNAT2, DNAAF9, ERC1, SHPK, EFNA5, C1GALT1, LRP10, RHOBTB1, LRRC8E, ARHGAP31, ADGRG6, HSPA12B, PTPN18, MEGF6, DECR1, NFIX, FAT1, ACOX2, MISO1,
AMY2A, P4HB, CUEDC2, MFGE8, RPAIN, AFAP1L1, CDH3, KLF3, LMF1, SGCE, EPS8L2, PAQR8, INVS, GM2A, PIK3R3, HHAT, SATB2, CLXN, GGTA1P, DOCK10, LOXL4, CDK2, BTN1A1, EDNRA, FAM234B,
MEF2A, PCDH19, NCF2, LRCH3, SEZ6, FRZB, LAMA1, LRRC24, CCDC68, LHX2, GPR146, NXPE4, CADPS, EML1, PLCD4, OPCML, ATP1A2, OSBPL5, CD9, KCNJ10, CUEDC1, ABCG4, ELAPOR1, FAH, CHST14,
CCDC69, MPPE1, NUP62CL, KCTD2, PDZRN3, HSD17B7, ACSL6, GLIS3, PHACTR2, ERRFI1, REL, ENTREP1, SECISBP2L, LRP3, CNP, COL1A2, INCA1, LARP6, HTRA3, MEGF9, C1QTNF1, RGCC, CRLF1, TAFA5, HBE1,
ABCB9, HSPB2, CACNA1H, KMT2E, DKKL1, NAAA, INPPL1, PTN, HBP1, GJC3, INSIG1, ADAMTSL1, RPL22, C2orf72, NPC1, ITPKB, FAM89A, CCNA1, BPHL, CMTM8, SH3D19, CEBPB, RNF152, RNF182, RAB29,
HAPLN2, RIPK1, PRKAR1A, C6orf15, EGFL8, FAF2, NRIP1, MAP3K6, OR6B3, NKAIN4, GPR17, PCDHGB4, SHOX2, KRTDAP, RAB36, PRTG, FHL2, CALM3, CDKN1B, FCRLB, CLIC6, DCLK3, POLD4, NCMAP, APAF1,
ADGRA3, P2RY2, SFRP5, PIGP, RAB31, MYH14, MSX1, SH3PXD2B, CRTAC1, PARVB, CAVIN1, CIDEB, C1orf198, DUSP8, CFI, MYCL, MSX2, EDN1, FNDC1, EID1, ERBB3, ADCY4, GJA3, CEP112, PLOD1,
EMP2, IRF2, NIPAL4, GNAQ, GRIP1, ATP11A, MSMO1, RFLNA, CSNK1E, GSAP, IGSF11, ABCA7, CDH11, NUDT4, CTNNBIP1, LIX1L, PPARA, MYCBPAP, NFIA, FXYD3, EXT2, HACL2, INPP5F, EPHB2, IFFO2,
CDC16, EFNB1, CLMN, BCL9L, SHD, KIAA1614, FANCC, LACC1, AP3S1, RHOU, PLXNA2, POGLUT3, FHDC1, CARTPT, ENTPD2, NUMA1, MXD4, B2M, KCNG4, CLIC4, ARMCX3, LRRC75B, FYTTD1, MROH2B, RCN1,
RNLS, RAP2A, KIAA0513, KCNE3, HMGCS1, CSPG4, INAVA, FAM107B, CNNM1, EFEMP2, FRYL, CAMK2D, DPYSL2, COX7A1, GPR37L1, SH3BP5, HEBP1, CERK, AMFR, IKZF4, ITGB1, RPS27A, DNAJB4, KCNJ4, SCN2A,
AXIN2, CTNNAL1, RBP1, CLK3, S1PR2, CTNND1, SIK1, NME2, SFXN4, CYLD, HTRA1, HGSNAT, KCTD7, PROSER2, GPAT2, SCARB1, CHST2, RASSF5, PLAAT3, HABP4, EHD4, FAM171A1, RIN2, ADGRB3, PNMA8B,
KCNE5, MPND, FADS6, LETMD1, MYORG, GRINA, BMP1, BACE1, ADCK5, FGFR2, MAP4K4, HSDL2, IFNGR1, RAPGEF2, INKA1, NKX2-8, NOL3, PHLDB2, SEC24A, HDAC11, SIPA1, ATP9A, LARGE1, MAP3K5, PFKFB4,
HPSE, ELOVL7, KHSRP, MYADML2, NUDT18, NPHP3, FGFR1, ERBB2, PTPRM, KDELR1, CTSH, ERICH3, NXNL2, SI, IKZF2, GLTPD2, LRRC20, CPM, NSMF, ITIH5, FCHO2, PALLD, SEMA4C, MPG, COLGALT2,
KANSL1L, ATP1B2, LEMD2, PALM2AKAP2, DUSP16, SERPINF1, INHA, HOXC11, HEG1, CRPPA, KDELR3, RFX8, KLHL30, HMX3, EPHB3, IRF6, DLEU2, RUBCN, ANKRD23, MBP, INTS6L, CCL7, FBXL21P, CLEC2L, COBLL1,
COL2A1, SCD, GPRIN1, PLSCR1, EPM2AIP1, SHROOM1, RNF24, BACH2, FGFBP3, AOPEP, GTF2I, PRDM6, BMF, CLN6, CDRT4, CDR2L, ARPC1A, DSC2, INKA2, GCGR, BAAT, NOXA1, PTX3, BHLHA9, PDE8B,
LINGO4, NCOA6, HMCN1, PRAG1, ITGB3BP, NEDD9, ETFRF1, GPM6A, NAGLU, AQP7, BCL2L2, CAVIN3, DHRS1, DUSP22, MYOM1, CD63, PNPLA3, ACAN, S100PBP, SH3BGRL, EFNB3, FGD6, DDX4, FUT8, ADCY3,
BAIAP2L2, IL33, CEBPE, FARP2, LY6K, HOXD8, PPP2R2C, AXL, DHRS3, KANK4, NISCH, PLEKHO1, HMX1, PARVA, DCHS1, RGS20, PLEKHG4, GNG4, CSRP1, KLF17, CD99L2, CBFB, ENDOV, CEP350, GALNT13,
KLHL13, PRKRA, DDIT4, PODXL2, LMCD1, CREB3L2, COL23A1, PDE11A, PSD, ACKR3, ELK3, FGFR4, CLCC1, MBOAT1, PTGES, MUC4, APOD, SCUBE1

Gene set: mRNA_SOX9_19796622
Study: PMID:19796622
